Organism: Homo sapiens
Source: miEAA, miRTarBase mature

microRNAs (51):
hsa-miR-122b-5p, hsa-miR-1233-5p, hsa-miR-1277-5p, hsa-miR-15a-5p, hsa-miR-15b-5p, hsa-miR-16-5p, hsa-miR-192-5p, hsa-miR-194-3p, hsa-miR-195-5p, hsa-miR-200a-5p, hsa-miR-200b-5p, hsa-miR-215-5p, hsa-miR-30c-1-3p, hsa-miR-30c-2-3p, hsa-miR-3117-5p, hsa-miR-3163, hsa-miR-32-3p, hsa-miR-3200-5p, hsa-miR-33a-3p, hsa-miR-3606-5p, hsa-miR-374b-3p, hsa-miR-409-3p, hsa-miR-424-5p, hsa-miR-4274, hsa-miR-4427,
hsa-miR-4477b, hsa-miR-4519, hsa-miR-4524a-5p, hsa-miR-4524b-5p, hsa-miR-4676-5p, hsa-miR-4680-3p, hsa-miR-497-5p, hsa-miR-503-5p, hsa-miR-508-3p, hsa-miR-5186, hsa-miR-5187-3p, hsa-miR-548c-3p, hsa-miR-5692b, hsa-miR-5692c, hsa-miR-575, hsa-miR-646, hsa-miR-6731-5p, hsa-miR-6778-5p, hsa-miR-6788-5p, hsa-miR-6816-3p, hsa-miR-6838-5p, hsa-miR-6878-5p, hsa-miR-8080, hsa-miR-8085, hsa-miR-921,
hsa-miR-93-3p

microRNA set: ATAD5
